TG(16:1(9Z)/14:1(9Z)/20:2n6)
Homo sapiens, Harmonizome dataset HMDB Metabolites of Enzymes

Link: http://www.hmdb.ca/metabolites/HMDB48576
Set type: metabolite
Association: protein-metabolite associations by manual literature curation
Measurement: association by literature curation

Genes (34):
DGAT1, MOGAT2, APOA1, CD36, APOC3, APOA5, PNLIP, LIPE, DGAT2, MOGAT1, APOE, CPT2, LPL, CPT1B, MTTP, APOB, APOA4, MOGAT3, PNLIPRP1, CETP, MGLL, CEL, CES1, PNPLA4, LIPC,
LIPF, PNLIPRP2, P4HB, PNPLA3, PLB1, LIPA, SLC27A1, LIPG, CPT1A
